ME3 (malic enzyme 3) (part 1 of 4)
Homo sapiens, TFLink, small- and large-scale evidence

Targets (13083):
SLC9A1, PKNOX1, PCDHAC2, FBLN2, PDXP, CDC40, EMC7, DCP2, MMP13, POP5, SMIM19, ANKRD12, RNF146, ZNF785, HAVCR1, TEAD2, ARID3C, SEMA3E, TBL1XR1, UTP4, C1GALT1C1, TMEM68, MFSD8, LTB4R, ARPP21,
KIF4A, PSMD13, ZNF671, HMG20A, RNF135, CHD4, HNF1B, OXTR, SKI, MORN4, FOXJ1, PSMB10, SNX10, PURG, CR2, LSM1, SSBP4, VPS33A, CIP2A, URGCP-MRPS24, NLGN1, ELK4, PARD3, ZNF337, RGL1,
PFKP, SEPTIN5, MRI1, BHLHE41, DCAKD, ZFAND1, P2RX7, MAP2K4, TGIF2-RAB5IF, WRAP53, KPTN, TAF6, CPSF7, PAXX, ADAMTSL4, KDM5A, UBE2T, TTC33, PDCD4, SRPRB, RSPRY1, STK10, KIF20B, BABAM2, MACROH2A1,
NCOA6, METTL21A, NUP85, OTUB1, ZNF496, GBF1, FAM20A, THBS4, MATN1, ZNF350, HES4, TMEM43, DNAH11, KRABD4, ADAM12, NCK2, NPY5R, CLCN5, KEAP1, ALG14, RPA2, ZNF140, EFNA5, CTDP1, VCF2,
ADAMTS2, GBA1, SNX13, ZNF174, LUC7L, ANXA6, WDR37, COXFA4, RRP15, C17orf58, CEP162, HDAC8, PPARGC1A, ASIC2, RELL1, JAG2, PHF21B, UVSSA, COA5, ISCA1, PTPRH, PTPDC1, THOC7, CSNK1D, LPAR2,
RAB40B, AP2A1, KCNJ10, POPDC3, TLE5, NAA15, CHD6, PLEKHG7, ECHDC1, RACGAP1, GLI2, NEK7, SRRM2, DBI, TAF1C, VPS4B, PIERCE2, SGK2, SLX9, ABHD17B, MARCHF3, PRICKLE3, KLHL13, ANP32E, NRXN2,
TMPO, SLC61A1, PARD6G, FGF1, SEC24A, TM4SF4, RASA2, RNF40, ST6GALNAC1, PARL, MPP7, KDELR1, GPR37L1, ARMC5, LMO7DN, ABCC4, EPB41L2, SIMC1, GSKIP, GATAD2B, ZEB2, DLL1, PC, EEF2K, CTSZ,
CHN1, EPCAM, ALG8, UBE3C, POLR3E, ZSCAN25, PHF20, VNN2, CPOX, YTHDF3, REL, SORBS2, SP4, APBB2, MAGIX, DIPK2A, VPS35, MPIG6B, IRF2BP1, VWA8, FANCF, ZNF658, PTPA, GTF2I, CEBPZOS,
TMEM138, PAPOLA, MCC, STX18, THY1, ERGIC1, SLC9A6, LRRC43, MTDH, PNPT1, ZNF554, URB1, UBB, KRIT1, IP6K1, HMGXB4, REXO5, MTPAP, WASF1, ZNF665, MDC1, QKI, GCA, ETFDH, TMEM230,
LAPTM4B, FBXW2, TNKS2, NFKB2, SLC38A11, MRPL30, NRSN2, PANX1, RPS27A, TMEM259, DNM2, SLC17A5, JAK1, HDAC7, LAPTM4A, ULBP1, ALKBH7, ASTE1, RAD54L, CDR2, ITGB1, WTIP, ZNF711, INF2, CBX3,
TM9SF2, MSMO1, FOXB1, AKR1B15, SLC15A4, IRF7, TXNRD1, SORT1, TRIM56, SNRPE, PCDH20, ZNF595, FBLN7, ZFP28, DGKH, CEP15, MAP3K4, ARPC1A, PKMYT1, EIF2B2, ESD, AAGAB, BCL9, GRAMD4, C16orf95,
SNX1, ARV1, HOMEZ, BTBD8, NPAS1, RNF208, STK3, SMN1, CARMIL1, BEND7, C19orf47, BRD8, MYH14, BCORL1, RIC8A, ATP12A, CAPN15, JPH1, PPM1M, SNTB2, CCNF, IL17D, B4GALT3, CLPP, BEND3,
MISP3, RCCD1, NPHP3, ARHGAP21, BEX3, ECHDC3, RBFOX3, SLC35A1, DIS3L, BAG1, PDYN, STAT5B, L1CAM, TOMM5, TYRO3, CD82, AHCYL1, ERBB4, CTCF, ARPC3, STPG2, TRIM25, ATP6V1D, TTLL13, IMPG1,
MEF2B, BICD2, COXFA4L2, PACS1, NRAS, ZNF317, GBA2, RBBP6, ADSS1, SIAH1, PRSS8, CREB5, MOV10, QRSL1, CDK2AP1, TMBIM4, SLC33A1, TRIM23, NELFB, DHODH, PAX6, EDEM2, PCNX1, LIG1, LRFN3,
APP, FAT4, KANK4, LETM2, CAPN1, CPD, PIGZ, FGD6, ESYT1, APEX2, PPP1R11, WNT7A, N4BP3, MAP2K6, SEMA3C, ARSA, TMEM218, RUFY4, ABCC5, ANAPC11, OSGIN2, TIMM17A, PDP2, KIF25, NUDT22,
SNF8, HMCES, YWHAQ, PROS1, ZNF490, UBA6, ULK4, DARS2, DMTF1, DEDD, TBC1D15, TRNP1, SLC33A2, GNL2, CELSR2, PSMC6, SAMD8, TCTA, YTHDF1, DHX37, TBC1D14, CHCHD6, HNRNPA0, GCNT3, FCF1,
R3HDM4, AVL9, IMPDH1, ZMYND15, EBF3, NBPF12, MAP2K2, AP1G1, HNRNPL, ZBTB18, TRIM52, TMEM205, UTP14A, CYP2U1, ZNF81, TMEM167B, FRG1, PRR15L, ATP5PF, IFI35, EXOC6B, SLC22A31, COMMD5, ATF6, BEND5,
FAM219B, MISO1, PDCD6IP, SF3A1, IRF2BPL, B3GLCT, NUP214, HOXB5, RBBP4, TRAPPC4, SNRNP27, OTUD7A, RPS11, RMI2, TACSTD2, NXPH3, DLST, ZNF891, USP39, SUGP2, RRM2B, SLC2A9, WRNIP1, HOXD11, PCDHB3,
EEFSEC, KIF18A, FAM228A, LBR, TBC1D1, C14orf93, MX1, ARRB2, ZNF610, WNT3A, PEDS1, DNTTIP1, CAMTA1, COQ5, RGS22, PRKAB2, NLRP2, SNCAIP, ARF6, LMX1A, DET1, CCNH, TRMU, LPAR3, EFNA3,
E2F2, DDB1, FADS2, TCOF1, RAB28, TMX1, ZNF75D, UQCRQ, RB1, COL9A3, SEL1L2, FAM234A, TAGLN2, SECISBP2, CDC14A, SBNO1, SUPT4H1, TMEM128, ODF2, SELENOM, SETD4, INTS4, SERAC1, MTBP, ITGA7,
EPB41, CDK10, GSDMB, ZFX, PDE4DIP, PPP2R3C, FKBPL, TLN1, CCDC126, DOCK6, CRIM1, CARM1, PAK6, DPYSL2, C1QTNF2, HMOX1, RAB43, POU2F3, VCP, GPRC5C, LACTB, TMED3, OSMR, CDC73, ALDH18A1,
SEPTIN1, RAB11FIP1, NOB1, EIF4E, CYB561D1, BBX, RAMP1, VCF1, NAP1L2, RPP25L, C14orf132, OR2I1, GTF2F1, NDUFS8, IPO5, SELENOS, CCDC14, CLCN3, ARFRP1, HIRIP3, CASTOR1, CFAP210, GNB4, FAM86B1, ZNF473,
AKAP7, AP3B1, GNAI1, PTPRZ1, RBFOX2, APH1A, KIAA0930, FBL, HGH1, ITGB3BP, SLC49A3, ZNF197, NR4A3, ATP23, EEF1AKMT2, COX18, HERC6, FSCN1, PSMG3, PGCKA1, HSPA14, AXIN1, SYNJ2BP-COX16, PAM16, ABCA2,
POLR1E, LRRC23, TRIP4, DNAAF1, CADM1, THAP7, TMF1, TREX1, SDHAF2, MAPK11, UBA5, HHEX, NES, FZD9, SPDL1, COPB1, ACADVL, BIK, GAN, DAPL1, ZNF587, CALD1, PUSL1, THSD4, PALB2,
ATRIP, TMEM64, FAM111A, LRRC45, GABPA, CCDC28A, SMIM8, SMG7, SELE, PIP5K1B, ATP6AP2, GTF3A, USP4, PLCL2, ZNF146, CREG1, CYP2J2, RAB6D, P2RY1, LIPH, GFPT1, SDSL, ZNF85, H2AC6, PPP1R42,
TXNDC11, SPART, PIGA, ASTN2, KIAA1549, METTL13, GFI1, ID3, ZNF14, USP21, SOX7, FAM167A, OGFOD1, LYPLAL1, CLPTM1L, CYP4V2, MYO6, EXD2, PUF60, COL8A1, PYCR3, IL27RA, LAMB4, TMEM266, ENTPD4,
BRWD3, ANXA7, CAB39, TPM1, FAM20C, GABRB2, TMEM62, RNF2, CHAF1B, ORMDL2, SREBF1, PTGES2, RBM6, PANO1, PDE4C, SPPL2A, CRHR1, KLK3, TMEM170B, KCNH2, SUPT20H, LOC645967, TRIM71, SCN8A, GPAT3,
RFX5, PTCD3, CUEDC2, RNF138, HOXA10, BRI3, KCTD18, ZNF430, GNPDA2, SLIT3, RAB39A, CDC26, KMT2A, TOMM34, CDKN1C, RELN, SRF, CCDC9, ZWILCH, TMCC1, MIPOL1, PEMT, LPAR6, FBXL4, NDN,
TPGS1, RCN1, CALML4, TUT4, VARS2, NIPAL3, DROSHA, SCAMP5, CHPF, AFG2B, PHLDB2, GABBR1, ZBTB22, UBE2W, FIG4, LPIN3, ANKFY1, AFAP1L1, SLC7A6OS, DNAH9, HDHD5, YEATS2, SNCB, MPPE1, SAC3D1,
ACO1, SNX16, PRH1, UBA1, RB1CC1, C2orf69, RNF185, MCM6, NRDC, MPHOSPH8, RIDA, IRF6, ATXN3, ZNF121, BICDL2, CCDC112, HMGB1, STMN3, ANKS1A, PIGM, GRHPR, CNOT8, ZNF30, C19orf81, SARS1,
AP1S3, CLIP1, ALOX15, CHRDL2, KSR1, DYNLT4, NKIRAS2, ZNF629, POLD3, CECR2, PRICKLE4, SHC2, CCDC30, RUVBL2, RTCA, CCZ1B, SLC35G1, CSDE1, DNAI3, RRN3, DDX20, MAL2, ISM1, FARSB, PNMA1,
VSNL1, HEXA, LIF, CHSY1, MYSM1, SHOC2, RARA, IKZF2, OGT, PPFIA2, NDUFB2, WNT7B, PITPNA, MNS1, WDR43, PHB1, HAT1, NPY2R, ENPP1, MMP24, HOOK2, VIRMA, FHL1, SOX11, UPRT,
SPMIP4, EFHD1, BPNT2, AP2S1, EGR1, MEF2D, NR1H3, PASK, ZNF699, ATF5, NLN, RAPGEF3, UBFD1, DRAXIN, PDE2A, MED16, TTC5, ARHGAP31, PYGO1, RHBDF2, IRX2-DT, PRIMPOL, AUP1, TRA2A, AK1,
SEC61B, STMND1, MKRN2, SNRPG, GTF2E1, BICD1, PEX11A, TMEM268, GNG5, DPF1, TMEM256, TEX10, GPR137, POLDIP3, EIF5A, AMDHD2, PPM1H, XRN2, FAM89B, NDFIP1, GABPB2, METTL25B, CCT2, KLF11, ICAM3,
RPS2, CDK16, CLEC16A, LRATD1, IER2, KCNG3, CLDN12, ITPR1, UPK3BL1, SLC35A5, CAMKMT, IAH1, TAF1D, C3orf49, SETD3, NUP155, SYDE1, DENND3, CDK2AP2, ZNF837, SORL1, ZNF599, SLC23A1, GLYATL1, RAD23B,
TBC1D19, USB1, MFSD11, WNT10A, ZBTB16, ST14, LRP10, ZSCAN20, SLPI, AP4S1, WIPI1, ARL6IP1, PRKAR2A, SEC16A, TMEM102, GAS2L1, GPAM, CDC25A, SIN3A, DNAH3, OTOP2, PCDH1, PECR, OSBPL1A, PTPRB,
ADA, RCBTB1, NTAN1, SLMAP, PCDHB5, NRGN, IMMP1L, RORB, RPS28, FBLN1, FITM2, ZSCAN30, ERI2, FHIP2A, CRYZ, ST6GALNAC4, SGTA, HTR6, DLX3, RPS6KL1, SPATA6, CRADD, SLC2A8, CISD1, MTCH2,
CBR3, MEGF6, KAT2B, WASHC2C, ZNF71, C20orf96, SMARCB1, VKORC1, HACE1, NCOA1, BAZ2B, CDYL2, RPL27A, LAMP1, HNRNPF, ATOH1, CACNA1A, NOL9, METTL4, BORA, MRPL50, CLTCL1, RIT1, RAB3IP, WDR33,
MTMR11, GFPT2, MYO9B, C11orf97, SLC39A6, CFAP36, PTPRU, BTG1, DPP8, ABCG4, DDX47, LGI4, TRMT61A, RBL2, PPP3CB, FLT3, TFAP2A, BNIP3, ARHGAP12, NBPF15, DNAJB5, DUSP18, ZBBX, CCDC6, GLDC,
HOXB3, ATF7-NPFF, FAM218A, NAA38, PDCD2, CYLD, CLTA, LEO1, BASP1, AOPEP, NKX3-1, PRXL2C, CORO2B, SPINT1, ATG101, CCDC9B, PPA1, TMEM200A, DESI2, OSBPL10, SLC39A3, SLC30A1, DNAAF8, GPR26, CENPI,
PTPRE, CYP51A1, RPL17-C18orf32, PCGF6, PEF1, ATF1, CAP2, PSMA7, ACKR3, ZNF695, ABCD2, FAM47E, TDRP, FOXP1, SPCS1, NDNF, ADAMTS16, ECPAS, CCL2, FEM1C, PDSS2, UBE2B, PIK3AP1, TMC5, CERS4,
CCDC102A, YRDC, AURKA, GTF2H4, TXNDC12, SNORC, TUBB2A, BTBD9, PLEKHD1, ICE1, TWSG1, ANKRD35, EHD1, PHLDA3, GPX3, ZNF513, DMWD, SYN2, ZNF585A, PPT2, HEATR5A, NPNT, KCNT2, DMAC2L, ZKSCAN5,
UBE3B, SLC44A3, EXTL2, CEACAM1, LZTS1, RYK, PRELID3B, TIAL1, DPCD, SYBU, ATP13A1, DNASE2B, STRIP1, HOXB8, MRPL33, ASF1A, SLC22A23, FKBP1A, WWC2, SBF1, HBEGF, ZAR1L, ESYT2, SOX18, SLC26A2,
RFK, ANKRD37, CNOT1, LOC102724159, CETN3, P4HA3, ALDOC, HSPH1, DNAAF9, GNG7, DGCR8, SMU1, RBKS, MIOS, F2RL1, SRGAP2, COL16A1, KLF3, CHMP7, ATL2, B9D2, THSD7A, ZNF385A, ZNF321P, JADE1,
CSGALNACT2, NUP210, CACHD1, PARS2, MAP2K3, DIS3L2, KDM3A, MAGOH, VPS16, TTYH3, LYRM7, NFS1, NDUFAF2, FAM171A2, SEL1L, MTMR10, ZNF100, STXBP5L, TIMM9, STEAP1, ZCCHC9, NFKB1, RPS6KA1, LSM8, HOXC5,
ADPRHL1, SLC25A12, SHFL, SLIRP, MAP3K20, IGHV3-48, MAP3K7, ALG3, ADAMTS5, NXPE3, TMEM209, GOLGA7, ATG4C, CD46, LRRFIP2, AVPI1, PPIF, NTN4, GALK1, ACTL6A, FUBP3, STYXL1, DNAJC28, BRMS1L, ZNF778,
MED27, ADAT2, CHAC1, HNRNPA1, FSIP1, B3GALT6, CAPZA2, HPS5, DHX8, HFM1, ZNF333, RPL23A, P4HA2, NHERF2, DIXDC1, LMAN2, DNAJC16, EXO5, GABRB3, ZNF404, CTIF, EEF1AKMT4, CHURC1-FNTB, TRIM5, B3GALNT2,
LIG4, ZNF7, SEMG1, ZFP36L2, ZBTB24, TERF1, TAF6L, LGR4, LRRC31, KRT20, INHBA, RAB1B, PSMD11, GMPPA, RPUSD4, SUDS3, SPESP1, BOP1, CAMK2B, PNPO, FAAP100, SCG3, ADAMTS7, HIGD2B, TGIF1,
CXCR4, LRP8, COL6A2, BDH1, AMFR, PRDX1, ARSB, LOX, MRPL55, SMIM10L2B, CKAP2L, TMTC1, KIF1C, CTNNA1, MYO1A, RRAS2, ATN1, DTX4, SNRNP48, GPRASP3, SUB1, CPLX1, ANO3, RTN4RL2, UTP18,
SHKBP1, BAZ2A, IK, LRRCC1, FIGNL1, CXCL8, DST, ZNF703, ADAM15, DNAI4, POLR1B, POF1B, TAF7, ZFP37, CMC2, INTU, CBR4, ADGRE5, MOGS, ZNF793, PRPF39, MARVELD2, EGF, ZNF251, SNRPC,
BEX4, NALCN, PLXNA4, ARFGEF1, MYLK, LYNX1, LCA5, SNRNP40, KIAA0040, PGAP3, LAT2, RIMKLB, RABGGTB, RAPH1, SENP1, SLC35F2, CARMIL2, LIAS, HSPA1A, POLR1C, ZNF775, CENPU, CDK7, EMC4, ZNF107,
MPHOSPH10, TGFBRAP1, MRPL37, TPD52L2, VPS4A, ZFHX4, CARD8, TPP2, ATOSB, JAK2, WARS1, NIPSNAP2, NSD3, DUSP15, RAD51C, SENP3-EIF4A1, DENND6A, PLEKHF2, TNFRSF10B, TUBB3, NHS, SCP2, ARFGEF3, DISP1, TNNI3K,
CAPN12, PTMA, ASPM, PLEKHF1, CERS2, H2BC17, RASEF, TNRC6A, CPEB1, FAM149A, DBP, SP110, UBE2J1, MAK, EFNB1, AMD1, BAHCC1, SOD1, KCTD16, CCDC198, HINT3, VPS53, HNRNPDL, NME3, NAA10,
BTBD18, GABRA5, SP8, CLDN8, RILPL2, FAT1, VAMP8, CES4A, RPA1, NPY1R, CIDEB, NUDC, RALA, NUP37, KDM4D, ZC3H7B, CLDN16, CDV3, OAS3, DLX6, ATP9B, RMDN1, GGA2, ANKRD40CL, IGLV3-21,
UBXN6, SPATA33, TRIM35, RUNX2, ZNF678, PKN1, CYFIP2, MRPL43, METTL17, MLLT3, LMBRD2, ZNF576, ILF2, MESP2, PARVB, SLC7A1, TMEM232, DQX1, ZNF852, ARMC8, MPND, BCAM, MAPK3, PCP4L1, LSP1,
RAD21, HOOK1, RANGRF, NOL6, WDR70, PIPOX, FAM110C, MOB3B, ATP5F1C, NRXN1, ATP5PO, EPHB6, IGLV1-47, STAMBPL1, H2AC11, CHST3, HNRNPM, CNTD1, NRL, SNX17, UCKL1, ZNF544, GALNT10, MCM9, SPHK2,
CAPRIN1, XRCC5, ARFGAP2, GPN3, RBX1, RWDD2B, KIAA0319L, WNT9B, GUCD1, ZNF443, C19orf48P, ARID1A, REPS2, API5, UBASH3B, TUT7, GADD45GIP1, MED14, KLHL18, NUCB1, ARHGAP1, CCNYL1, SLC35A4, PAK5, TADA2B,
SKA1, HAUS4, LARP6, TRMT10B, ACAD10, PTPN23, ADAM22, SYN1, ABRAXAS2, P4HTM, IL6ST, COQ10B, FBXO38, BEGAIN, DPH5, VWC2L, RHOBTB3, COBLL1, GSTM2, GEN1, RAP1B, ANKRD23, CAMSAP1, RALGPS1, ARL16,
PODXL2, THOC5, AMMECR1L, TXNDC5, SLC25A17, IKBKG, NECTIN4, TUBGCP2, DDX60, SVBP, ERI3, RGS3, EHMT1, RIPOR1, ARHGEF18, RFTN1, NDUFS5, ARRDC4, SEC13, CLEC2L, E2F6, LIX1L, SHISA8, BKGD, USP43,
SYPL1, COPS4, TULP4, ZNF165, UBE2D2, PREP, SALL3, PRPS1, ZNF512B, ALKBH3, RPS27, NOP10, LIPT1, POLR1G, GRAMD1B, DYNLRB1, HMG20B, CCM2L, ME2, SLC25A10, CRYM, DPAGT1, KAT14, SULT1C2, BRIX1,
TBXT, RAB3C, EPB41L5, ZHX3, RBM34, WAPL, SLC7A7, SPEG, PRDX5, WDR24, TMEM238, SPTSSA, ZNF253, NOL8, SEC22C, TLL1, ARMH1, TLCD4, RPS20, GRINA, CYP4B1, FYCO1, TXN2, ZNF730, DRC8,
ZNF549, NRBP1, HNRNPUL1, VSTM2L, ADAMTS17, ATP6V0A2, METTL16, SYVN1, VGLL3, SNRPA, ADCYAP1, ZNF224, LRMDA, PCDHGC3, NIT1, SMPDL3B, ZC3H18, PRR5L, SLC25A27, BHLHA15, H1-4, SFRP1, BEAN1, MXI1, SLC24A3,
SARS2, ALG10B, IQCK, NUP58, GNB1, ADCY6, SUMO3, TYW2, IFI44, ISL1, SERINC4, UACA, SPACA6, LIMK2, FNDC3B, FGF13, FXR2, BIN3, SLC12A2, KCNMA1, CENPT, PRPSAP2, PF4, OPRL1, RAP1GDS1,
FADS3, SUCO, BMS1, ADAP2, NME1, PHLDA2, CFAP73, INPPL1, RASSF3, SPRYD3, SPG21, TMEM250, ZNF263, DACT1, EXOC4, PCED1B, ARF4, LHX6, ING3, CENPF, SMURF2, PTOV1, ZNF808, MTFR1L, MIF,
KRT72, PUS7, ABHD17C, NUDT21, EZH2, GATA6, DAZAP1, ATP6V1C2, SMC6, YPEL5, KIAA1586, CREG2, BLCAP, ZACN, CPSF2, ATP1B2, PIK3C3, SDE2, SIX1, LRRC8E, GOLGA7B, CCDC69, FPGT, GIN1, MXD3,
ATP1A3, NDST1, SAMD9, MRPL27, SLC29A3, NECAP2, GSN, TRAM1L1, DCAF4, PIP4P1, TTI1, PROM2, ATP8B4, SAMD15, HELZ, PACSIN3, PCSK2, TRAPPC1, GDPGP1, FMR1, TBKBP1, SORD, MED31, POLD2, MXRA8,
RTN1, ADPRS, SAXO5, VPS26C, ZNF789, TBL2, KBTBD3, BBIP1, PLPP1, LCP2, CCNE2, SOX2, KIAA0513, MORN1, LMO1, ATP5F1E, BCKDHB, KCNK5, SRP9, PCDH9, LEPR, SHD, GAA, NOA1, YKT6,
RELA, ZNF236, FNDC5, ALKBH6, UBE2Q1, RPS15, FAM199X, WASHC2A, TRMT1, HTT, SUOX, ATP2B4, UGT2B11, FXYD5, RFFL, TEAD3, SLC71A1, TUBGCP3, NDUFAF1, ZNF304, RTN3, TRPT1, SCARA3, ARL2, HDAC1,
ZNF518B, WDR62, PIEZO1, NRBP2, SHB, TIGD4, MRM3, COA4, ZSCAN31, TMEM38A, IRF5, ZNF25, SAFB2, GOLIM4, ANKS6, NRSN1, PPOX, ZDBF2, ERO1A, TENT2, LY6E, PCDH12, DNAJC5B, TAF12, PSTK,
ITK, MYB, MPP3, REX1BD, NLRX1, FUOM, VTI1B, ECI2, MAD1L1, ZC3H13, GALNT2, PLAA, CZIB, AHCYL2, HOXC9, GRPEL1, NR1H2, PAEP, DTWD2, SF1, IMPDH2, ENO2, HDIP1, RAB5IF, H2AC12,
CDC42SE1, PINK1, AHCY, DCLK1, PGK1, THUMPD3, CDK18, CDH2, ADAT1, TTBK1, MED13, CNTNAP3B, CCHCR1, PCDHGA1, PPP2R5A, QNG1, CSNK1E, PRR3, ZNF670, TWNK, SHC1, HCFC2, RFX3, NAA20, TP53I11,
EML4, ZKSCAN2, MEN1, TPM2, SLC40A1, MAST1, ZMAT5, BCL6B, BLOC1S5, ATP6V1G2-DDX39B, SYAP1, RASSF1, IQANK1, SMARCC1, CCDC148, SYNM, PGGT1B, WNT10B, BCLAF1, SF3B5, ZNF266, PIK3CD, SAMD5, SEMA5A, ODAD1,
DGKE, ZC3H10, ELAPOR2, NSMAF, EYS, NPR1, RSL1D1, CNPPD1, CLIP2, RPL31, ASH1L, AK2, ST6GALNAC6, EEF2KMT, ZFYVE19, ZNF91, IL23A, GOLM2, WWP2, SART1, PARPBP, UNC80, OR2B11, NMUR1, SRPK1,
PSMD3, SELL, LOC102723971, SPTLC2, HM13, TMEM98, SPACA9, ZMYND11, DLX5, ARHGAP29, SFI1, GNG8, MIB1, DYNC1LI1, CPNE4, UBE2E2, CASP7, CXXC1, MTX3, CWC22, DLGAP3, ODAD4, PLAUR, SNX3, PYCR2,
GSC, SUFU, SLC16A10, KCNMB4, UQCRFS1, FBXL2, TAF11L14, ALDH1L2, ITFG1, STK33, NUP62, PCLAF, SPG7, TGS1, H1-2, PRKAA1, ANKRD13C, ALPK1, RELL2, EWSR1, ENTPD3, ADAM9, AGO3, DNM1, CYB561,
C17orf107, MRM1, SLC25A28, ERP29, NPIPB2, TMEM121B, TFE3, VPS37D, SELENOT, IPO7, COG7, MBD6, KCNB1, CFAP65, DNTTIP2, RBM3, WDR17, GHRHR, AK6, ZNF738, DHCR24, RIF1, TRIB2, SLC25A6, PLSCR4,
TDP2, MPHOSPH9, FAHD2B, KRAS, ZNF207, SBNO2, ENTREP3, BLOC1S4, ALDH2, SEMA4D, RAI14, ARTN, CLEC2A, VCPIP1, EML2, KGD4, COL3A1, ACAD8, CHML, MAGI1, NMNAT1, DNAJC30, VPS72, CYP27B1, RRM1,
IGF1R, STUM, SEC22B, RAPGEF6, KCNQ4, FAM89A, MAT1A, EPAS1, LRRC75B, PRPS2, RPL26L1, FBXO30, GFM1, SLAIN1, MKNK2, ALKBH8, KPNA3, FDX2, ATP5F1A, NDST2, TTC31, PPP1R8, TENM4, MZT2B, ZNF346,
DNAL4, ADGRL3, FKBP9, MARF1, MDGA1, CISD2, NHLRC2, CHIC2, ZNF680, DYNLL2, CCDC38, CACNA1D, RANBP3L, IRF3, RAB8B, ATF3, TMPRSS11F, ZNF547, CFAP206, DRC5, MYL6, DKKL1, UBXN11, KIAA1191, POU3F1,
CTSH, USP27X, PRKAR1A, ZNF385B, PYCR1, EP300, CMPK2, CKS1B, MTERF4, HMX2, NTF3, ZP1, GNL3, CCDC71, ATP7A, RPS26, RBM15, FAM222A, RMI1, HGD, SHANK3, TSPAN8, SLC35F1, RBPMS2, ZNF706,
SENP6, RPS16, RPA3, UROD, RAB15, TRIM29, PGAM1, BRAF, TTC29, HEATR1, TMEM63C, TZMP1, ERCC4, KLC3, GPR137B, MTAP, PDGFB, BFAR, NIPAL1, NAF1, VILL, ETV7, LEMD2, XXYLT1, ZDHHC12,
LMF2, PPTC7, GDF6, PDZD2, PARVA, CXCL2, UBL5, ZNF213, P2RX4, SMAP2, PLCD4, PYROXD2, PKDCC, CACTIN, CBX4, MYPOP, BNIPL, RNF20, EDF1, SP1, PPP1R9A, MT-ND2, HCFC1, FAM24B, CUL5,
PIH1D2, CATSPERQ, ALDH1A2, DAGLA, EXTL3, ADGRA2, TMEM63B, SLF1, ITCH, DZANK1, FGFR1OP2, VEZF1, MRPL24, RASGRP1, ZFP64, NEURL3, C4orf36, SEH1L, MRPS6, EBP, NUDT5, ZC3HAV1, ILDR2, ZNF614, DYNLT1,
HTR1E, ZSWIM9, TAFAZZIN, SAMD11, PMF1, PDIA4, TACC3, OGDHL, TRIM24, MAGT1, RHBDD1, CATSPERE, SKIDA1, MBD4, PRR35, IL7, BARD1, SON, RTN4, TKT, RDH11, DNAJB4, H2BC12, DNHD1, PLEKHN1,
SLC25A23, ZNF880, USP24, PPM1G, TRMT2A, SCAF1, SV2B, ACAA2, PSD3, MRPL42, EGLN2, MPV17L2, ZNF275, LMAN1, PCNX3, RHBDD3, KIF1A, ALDH3B2, SH3RF3, TSEN54, NMRK1, NOXA1, CPT1C, RIMS1, ZC3H15,
ARFGAP3, AP1M2, CFAP20, FBXO36, NIPSNAP3A, UBALD1, ARL6IP6, DYNLL1, ADD3, CST3, RYR2, SMOC2, ABHD16A, KCNK1, CCND1, MED12, MTO1, CHFR, PET100, CGREF1, HBP1, VAMP1, RAD9A, ERC1, GABARAPL2,
SPSB4, LANCL1, RAB2B, ADGRE3, SYNGR2, CDC37L1, FUT8, MGAT4B, RASGEF1B, C2CD2, ABCB7, BLOC1S1, ABCG2, SFT2D1, GPHRA, KCNG1, CSTPP1, ZNF625, TRBV20-1, SDCBP2, PRMT6, BTF3L4, ZNF382, BCO2, WNT9A,
RAD23A, ANO10, HTR7, ACTR1A, PRSS12, BYSL, STXBP5, TLN2, EFNA4, AIMP2, CXCL16, RBMX, TLCD3A, NRP1, PRCP, PKD1L2, VWA5B2, CNKSR2, NFKBID, KRT8, PRDX2, ASIC1, GAMT, TRIAP1, CCDC86,
MIP, ZNF296, FURIN, PANK3, YJU2, PCMTD2, KLHL25, DENND4A, AHSA1, CPSF4, PAX2, GANAB, KAT8, MINDY4, HTD2, BAZ1A, REXO1, ELAC1, NLK, KMT2B, PHYKPL, ANXA2R, DPM2, EIF6, HINT1,
ARHGAP6, RNASEH2A, FOXN4, CLK4, NPDC1, EIF3B, NOTCH3, POLR1D, VPS45, PIANP, EPPK1, ZNF10, MDH2, TFAM, TANGO6, NUDT12, KIAA1671, CCDC22, DCHS2, FBXL14, DOHH, HENMT1, HMGCR, ACTR8, GUF1,
HSD17B6, ATG2B, NSMCE4A, ZNF609, PHF12, CDKN2B, NEU3, SH3GL3, GSK3A, FASTKD3, ARRB1, CREB3L2, TSNAX-DISC1, CASKIN2, TECTA, G6PD, GAD2, ZNHIT6, AQR, CEMP1, PLP2, MCCC2, TSG101, NARS2, LRCH3,
TOMM22, RNF11, SOCS1, DUT, SHE, PRKCE, PTPRA, NSMCE2, LDAF1, TTC9C, GIGYF2, ZNF592, GLYATL2, GLOD5, HAPLN1, FREM2, BRMS1, SAMD4A, ALG5, TFRC, ZNF484, ARGLU1, PTK2, SLC9B1, TXNDC9,
TSTD3P, ZNF860, PHF6, RPRD1B, RITA1, ZNF234, GSK3B, NRG1, UBC, IMPA2, PON1, PRDM11, JDP2, GDE1, MREG, NGRN, SLC46A1, TRAF2, HSCB, IGFBPL1, ATAD3A, ZNF467, NEDD9, ARC, CWC25,
STOX2, BEST2, ZNF214, KPNA6, MRPL38, KLF14, GPSM1, ABCA3, TIMM13, TONSL, RBM18, ZNF155, SREK1IP1, IL1RAPL1, NT5C3A, NMT2, FAHD1, USP18, ZNF649, USP28, SLC1A7, ASCL1, TMEM140, MITD1, FHOD1,
ASXL3, KLF10, CCDC134, DTL, ZNF519, GDNF, MYDGF, ZNF83, IFT172, GRIPAP1, CANT1, CNNM2, CCNJL, KATNB1, RCC1L, TMED5, CYSRT1, EGR3, PPP1R2, SLC16A1, ZFP1, MGA, PIGQ, TUBG2, CLK3,
OAS1, CEP43, PTPN21, NPTX2, UBE2H, STC1, SH3RF1, IFIT2, RBM19, ABHD13, ABCD4, GPR146, CENPW, CNDP2, NR2F2, ACSF3, DPH2, PALM, RPL21, DHRS3, DCAF13, DNAJC12, C6orf118, LRRTM1, MAP1LC3B,
GFI1B, RGS10, RWDD2A, PAF1, NKAIN4, CRTAP, PBX3, CCDC159, SERTAD2, TFIP11, CTDSP2, DNAJB2, TRAF4, RNF113A, MAPK10, RNF34, E2F8, SLC17A4, PNISR, ATP2A1, TMEM14A, TEN1, ZNF345, ELL3, LNPEP,
COL4A4, RMND5A, CEP76, PTH1R, INCA1, RPL34, SLC49A4, SBDS, BOLA2, NEURL1, OAF, ZCCHC17, DEPP1, TMT1A, ZFP90, KLF13, SGSM2, MBD5, ARHGAP17, MCTP2, SMAP1, RNASEH2B, STRN4, PPP4R3B, DSC2,
GM2A, GLS2, BAG2, METTL18, IFI6, SPOCK2, FBXO48, DDX28, CCDC60, UBE2K, VPS37C, RNF130, FBXW9, CTSS, SUMO2, TBCE, GALNT1, STYXL2, ELOVL5, PHYHIPL, PGLS, MCUR1, PTGR2, SKIC2, XPO1,
CISH, FBLIM1, PRC1, IFT52, PRMT1, DNMT3B, PLS1, PEX2, UBE2D4, RPS7, BLOC1S3, SEC14L5, ATP6AP1L, WDR45, SNTG2, LNX1, VAMP4, UBE3D, RBAK-RBAKDN, GPATCH2L, MIEF1, USPL1, CCNL2, ARPC2, IQGAP3,
HNRNPAB, ARID3B, KIAA1614, PHLDB3, TMSB15A, GLRX, CD59, BMPR2, SNRPB2, GPATCH11, ENSA, DYNC2H1, LRRC57, STK36, SPAG8, ZNF593, RTF2, GPR160, TTLL11, PLPP6, GALNT4, ZNF19, ATXN7L2, SCAPER, ALKBH5,
C21orf58, ZNF669, EIF3M, TCTN1, PARD6A, RBMS2, CTSF, MBD3L1, OSGEPL1, GTF3C2, PRRC1, C1S, CCNO, POP1, SAV1, GPSM3, KLRG1, REEP3, CHORDC1, BCL3, DIAPH3, OPA1, HLA-C, GLRX5, ZNF696,
ING5, RNF122, FKBP3, MOB3A, ZNF787, SNRPF, FAM76A, LRRC2, TMEM121, ARF5, RIC8B, EFNA1, ZFP91, HDDC2, SIM2, FBXO11, KLF5, ALDH4A1, ZMYND12, ARHGAP18, GPR85, SRSF11, SLC16A14, ZC3H11A, CCDC160,
TFF3, ANKEF1, SHISA6, ZNF497, TAF5L, CHD7, ARPC4-TTLL3, TAB1, ACER2, PPRC1, ZNF468, POLR2G, G2E3, AP3S2, PLXND1, PRPF8, NAPEPLD, PMP22, NUP42, PLAGL1, ZNG1E, PTP4A3, ETV4, SARNP, RPS6KC1,
RHOT2, SOWAHD, ARRDC2, B3GAT3, ATXN7L3, ATP8B3, GPR143, L3HYPDH, RIOK3, C5orf24, PPP2R2D, SLC25A15, DNAL1, FRMD3, C8orf76, C12orf60, CSRP1, LRRFIP1, OVGP1, MRPL34, TMEM14C, SCARB1, GRHL3, MRPL49, UBE2F-SCLY,
SKP2, PLEKHB2, USP46, SBK1, ODC1, TPD52, PRDM9, ST3GAL2, NDUFA1, MIS18BP1, SNX9, RUFY2, ELP6, SNED1, ZNF773, COX7C, COL18A1, CHRNB1, PPP1R15A, LRRC36, PAFAH1B1, PTDSS1, WIPF2, TPT1, MED7,
BTD, LARP4, WDR35, KXD1, EXOSC8, CHGB, EEF1D, NUCB2, B4GALT6, ACAP2, FIS1, ABTB3, CLK2, PPP2R5B, SRD5A3, FTO, FAM204A, TTC38, PRXL2A, ZNHIT2, SDHAF3, AHDC1, WNK2, HSPB9, PPM1F,
PATL1, S1PR3, CALCB, ZNRF2, SEMA4B, NOP58, HEPACAM2, TMEM147, COPB2, MFSD6, THAP11, SLC26A1, ZIK1, FYTTD1, PDS5A, PTGDS, METTL23, NDC1, KIAA1217, THSD1, LSG1, RAN, PICALM, USP31, ZNF710,
CUX2, ZSWIM3, GCN1, GFUS, GET3, CLCC1, OLA1, SCOC, JADE2, M6PR, SPTLC3, IRF2, KAT6B, UBE4B, MMAA, AANAT, SLC35D3, PLCXD3, USP12, ACTR10, SVEP1, RPS6, CYB5R3, TCF4, NPRL2,
LTA4H, EBAG9, TMEM161A, C4orf54, MRPS33, GTF2IRD1, LAP3, GFOD1, SPEN, B2M, BTN3A1, RHOBTB1, MSC, HSF2, SH3PXD2A, ULBP2, UPK2, DDIAS, POFUT1, FANCI, HOXA3, SHISA7, CCT8, MED24, ADCY7,
ONECUT1, SPATS2L, GABRB1, MED26, IBA57, ANKRD49, PTPN3, PFKL, C11orf68, NECAB3, SIGMAR1, CCS, MINPP1, SERPINB5, UMPS, C9orf43, ESPL1, DUSP4, ARHGAP5, NDUFB8, TEC, RAB32, LARP7, DGKZ, TBL1X,
PLK2, DDR1, EFS, RBMXL1, IL6R, CENPH, KCTD15, CGN, CNTN2, FEM1B, NGDN, PTGFR, EIF1AY, PLEKHG4, VGLL4, ZNF362, RFXANK, EXPH5, ACTR2, ZNF221, PSMD1, SOX6, MAP4K4, YY1, KRTAP20-2,
CHRNA2, TSGA10, GLDN, DACT3, KCNK13, RAB20, ATOX1, COX5B, TTPA, JAZF1, ZNF664, SLC2A11, IMPACT, CCDC28B, LRP11, FTSJ3, SNAPC4, NIPA2, POLR2I, PLA2G12A, TSLIG3C, CACNA2D2, ITPK1, EFCAB13, ZNF292,
PRKCA, YDJC, ARMCX3, GFRA2, TNFRSF19, CCDC25, CDH15, FGD4, CFAP54, HNRNPA2B1, GNAT2, ATP8B1, PRR14, POMT1, CHRNA3, NOL7, GAS2, TAF11, TUBB8, ZBTB33, TP53RK, ARMC3, CDC20, FOXI3, UBE2L5,
ANKHD1, C5orf15, SFTPA2, BMP2K, RUFY1, KCNQ1, TMEM132E, XAB2, RHEBL1, THG1L, SRRM5, SH3D19, MVB12B, ZNF581, USP3, PIGB, SELENOK, RALBP1, DLG1, COX6C, GABRA4, FBXO6, CYB5D2, NOSIP, CAST,
LLGL2, TIGD3, DCXR, FBXO21, ZNF568, IARS2, MSH3, GAB2, PPA2, MUC3A, SIX5, SATB1, LSM14B, SMDT1, IGF2, COPS5, SLC6A19, NFKBIB, SSR3, GIPC1, TMEM134, ARSD, UNC5CL, PLPPR2, CHST15,
PALM2AKAP2, NEDD4, CTHRC1, PLXNA2, LIMK1, FOLH1, TRIR, ARG2, SLC25A1, KCTD10, ZCWPW2, PEX5L, LZIC, SPINT2, TMEM80, MBNL2, SYCE2, MTF1, STK24, BMX, DLG4, C22orf46P, RABEP1, C1orf216, PAH,
SLC44A2, TTL, SLC32A1, RNFT1, CIMAP3, RPL11, H2BC15, CMIP, PPP2R2C, WDR19, PLD2, IL15, RAPGEF2, MRO, APEH, RSPH14, RPP21, MPPED2, PRELID1, PRKCD, RCN3, STX12, MKNK1, MAPK7, TXNL4B,
ARL4A, INO80E, GON7, CFAP107, IDH2, INCENP, IL12A, OSR2, CHRNA7, RBM48, EPC2, GPR153, PHB2, MT-ND3, LARS2, ECH1, AKAP11, TSPAN3, AAMP, CCDC192, FBXO15, DOCK9, ADGRB3, POP4, PRDX3,
EXT2, LPCAT2, FASTK, GUCY1A1, VEGFA, FLT3LG, SLC31A2, HSPG2, DENND1A, ULK1, TLCD3B, TSPAN17, NRM, NWD1, MRFAP1L1, TEP1, MAP3K2, IL20RA, TTBK2, ANAPC4, POC1B-GALNT4, MAP4K1, WDR90, CCDC138, BORCS7-ASMT,
TTF1, ZNF536, SNRPB, GTPBP3, LHX4, EMP3, PCDHGA9, GSTO2, TDRD7, MRPL46, CCT6A, CRCP, ST6GALNAC5, MYO1D, LHX1, LMCD1, ZNF726, DDX3Y, PPME1, SERPINE2, APEX1, NAT1, CKS2, PCSK6, UNC50,
TMBIM6, POLA2, TYMS, NUDT17, MANSC1, ZSCAN5C, HES1, TMOD1, TUBA1B, STX4, RAD51AP2, UBXN4, KRCC1, ZNF688, SHOX2, PPFIBP1, BOLA1, MXD1, FRMPD1, SMAD2, RILPL1, NVL, COL19A1, RNPC3, FIBCD1,
CHPF2, TRPM8, POLR2F, PPP1R7, TMED1, PRRG4, RBM45, COL4A3, MIX23, TMEM135, IL4I1, ARHGAP10, NLGN2, FIBP, NFKBIZ, GPS1, ZFP69B, ADRA1D, INSYN1, ARK2N, SAE1, ZFP62, ADGRF4, FLVCR2, ZBTB7B,
TRUB1, PIDD1, ITGA1, NADK2, CSNK1A1, RAB25, GFY, PATZ1, BTN3A2, KIAA0586, GPATCH4, MLXIP, CBLN2, TECPR2, GTF2A1, NCBP2AS2, U2SURP, EAPP, ZNF525, MLH3, ZNF160, ANGPTL6, JKAMP, DPM1, CNOT11,
CHST10, WNT2B, GARNL3, PDGFC, RAP2C, ZZEF1, KDF1, CDC45, CLDN3, CWC15, MRPS18A, RNF32, DCK, PLA2G6, ZDHHC6, ARID5A, ARL17A, PCMTD1, NCS1, STK11IP, SDHB, AIFM1, FAM110A, PUM2, HECTD3,
CBX7, NAPA, TMEM150A, CHRM2, NR1D2, RSAD2, TMEM17, GTF2E2, ELF4, TMEM144, GPR107, ALOX12B, TMEM169, CNNM4, MARCHF8, THAP8, CACNA1H, LAMC3, WDR47, DEGS1, ZNF75A, CDCA8, GDF9, NDUFC1, ZNF57,
RFX2, PRUNE2, PVR, PGM2, NEXMIF, OBI1, RASD1, HECTD4, AP5S1, CKB, ADD2, DONSON, BAK1, DHDDS, ARL6, UBTD1, EXOC7, ASAH2B, SLC9B2, TMCO6, SLC2A12, PPP4R2, SEPTIN10, PIGBOS1, TSHR,
MVD, PSME4, MATN2, AK5, ASL, MFN2, PA2G4, GNB1L, PPDPF, ZNF461, KRTAP3-1, TRAPPC10, CMTM6, NCKIPSD, DMXL2, TMEM67, QRFP, ATP1A1, NHP2, MCEE, GMIP, FAM185A, ERLEC1, SVOP, LMO3,
ZBTB5, USH1G, RANBP6, NRBF2, TRIM16, ZNF76, TBX1, SLC30A10, CDC42BPA, TRAF5, STAM2, S100A13, SUPV3L1, R3HCC1L, KCTD14, SMIM26, BST1, CDK5RAP2, WWTR1, RAB13, PRR7, RAD51AP1, P4HB, ATF4, APAF1,
CRTC2, SNAI1, ZNF583, IFT81, TXLNA, COQ7, PRR4, SSR2, ZNF667, A1CF, XYLT2, GPM6B, CCNT1, SLC35C1, PLRG1, NFIX, PCDHB14, TAMM41, LCLAT1, CACUL1, DYSF, ZNF701, ZNF45, DNAJB9, ST8SIA6,
PITX2, MEF2C, GAD1, MUC1, KNOP1, ERICH6, FAM227B, KLF6, EHHADH, H3-3A, ZNF526, TLK1, FAM240A, GNG2, HARBI1, GALNT3, ARHGEF6, MRPS25, CCT3, CALB2, GBP3, LGALSL, ILRUN, DHFR2, PWP1
